regulation of microtubule depolymerization
Caenorhabditis elegans, Gene Ontology annotations

Any process that modulates the frequency, rate or extent of microtubule depolymerization.

Identifier: GO:0031114
Synonyms: regulation of microtubule disassembly
Parent terms: is a regulation of microtubule polymerization or depolymerization; is a regulation of protein depolymerization; is a regulation of supramolecular fiber organization
Regulates: regulates microtubule depolymerization
Child terms with annotated genes: negative regulation of microtubule depolymerization (6); positive regulation of microtubule depolymerization (2)
Aspect: biological process
Evidence codes: IBA biological aspect of ancestor; IEA electronic annotation

Genes annotated directly (4):
- maph-1.1 (Microtubule-associated protein homolog maph-1.1): involved in, IBA
- maph-1.2 (Microtubule-associated protein futsch): involved in, IBA
- maph-1.3 (Microtubule-associated protein futsch): involved in, IBA
- spas-1 (Spastin homolog): involved in, IEA

Further genes annotated to more specific terms (7):
- apr-1 (Adenomatous polyposis coli protein;Adenomatous polyposis coli protein-related protein 1)
- ndc-80 (Kinetochore protein ndc-80)
- zyg-8 (Serine/threonine-protein kinase zyg-8)
- cls-1 (Protein CLASP-1)
- spc-1 (Spectrin alpha chain)
- tac-1 (Transforming acid coiled-coil-containing protein 1)
- ptrn-1 (Patronin (microtubule-binding protein) homolog)
